# dopaminergic PPL1 neuron

Organism: Drosophila melanogaster
Source: Alliance of Genome Resources curated wild-type expression

A dopaminergic neuron whose cell body is located in a cluster of approximately 12 cell bodies in the cortex of the posterior inferior lateral protocerebrum of the adult brain, immediately lateral to the mushroom body calyx. Members of this group project to various parts of the mushroom body: the tip of the alpha lobe; the tip of the alpha' lobe; the upper portion of the alpha lobe segment 2; alpha lobe segment 1 and the lower part of segment 2; and the pedunculus and spur (Mao and Davis, 2009). Long-range fibers project bilaterally to and arborize in the tips and stalks of the alpha and alpha' lobes, the heel and the peduncle (Claridge-Chang et al., 2009). Other members of this group arborize in areas other than the mushroom body: the edge of the medial portions of the medial lobes; broad areas surrounding the ipsilateral vertical lobes; areas posterior to the ipsilateral vertical lobes; the entire span of the superior arch (Mao and Davis, 2009) and the central complex (Claridge-Chang et al., 2009).

Genes expressed here (7):
- Vmat (Vesicular monoamine transporter): (adult stage, in situ reporter) PMID:29642019
- Ddc (Dopa decarboxylase): (adult stage, in situ reporter) PMID:20376353; (adult stage, in situ reporter) PMID:29642019
- ple (pale): (adult stage, immunohistochemistry) PMID:19597562; (adult stage, immunohistochemistry) PMID:21165178; 15 more
- kra (krasavietz): (adult stage, in situ reporter) PMID:21414896
- IP3K2 (Inositol 1,4,5-triphosphate kinase 2): (adult stage, in situ reporter) PMID:22807684
- DAT (Dopamine transporter): (adult stage, in situ reporter) PMID:29642019
- 5-HT1B (5-hydroxytryptamine (serotonin) receptor 1B): (adult stage, in situ reporter) PMID:22807684

Further genes annotated to more specific terms (1):
AstA-R1

Identifier: FBbt:00100219
Synonyms: DL1 cell cluster neuron; PPL1; PPL1 cluster neuron; protocerebral posteriolateral dopaminergic cluster neuron 1; protocerebral posterior lateral cluster neuron 1; TH-positive posteriolateral cluster neuron 1
Parent terms: is a supraesophageal ganglion neuron; is a adult dopaminergic neuron; is a adult CNS neuron; part of adult brain
Child terms with annotated genes: mushroom body PPL1 neuron (5); DP neuron of the dopaminergic PPL1 cluster (1); dFB neuron of the dopaminergic PPL1 cluster (2)
